Phenotype: trabecular layer of the atrium
Species: Danio rerio
Database: ZFIN single-gene phenotypes, by affected structure or process
Description: Trabecular layer of the atrial myocardium.
Identifier: ZFA:0005810
Parent terms: is a anatomical entity; is a portion of tissue; part of atrial myocardium; part of trabecular layer
Aspect: zebrafish anatomy

Genes whose perturbation gives this phenotype (1):
- lamp2 (lysosome associated membrane protein 2): (increased thickness) lamp2<xu082/xu082> (WIK) ZDB-PUB-190624-9
